Organism: Caenorhabditis elegans
Source: Gene Ontology annotations
Aspect: biological process
Evidence codes: IDA direct assay; IEA electronic annotation

Genes annotated directly (1):
- wnk-1 (Serine/threonine-protein kinase WNK): involved in, IDA PMID:36318922; IEA

Further genes annotated to more specific terms (5):
aqp-9, vha-19, cyk-3, aqp-10, aqp-11

GO term: cell volume homeostasis
Any process involved in maintaining the steady state of a cell's volume. The cell's volume refers to the three-dimensional space occupied by a cell.
Identifier: GO:0006884
Synonyms: regulation of cell volume
Parent terms: is a regulation of cell size; is a cellular homeostasis
Child terms with annotated genes: intracellular water homeostasis (5)
